# Foxd3 (forkhead box D3)

Organism: Mus musculus
Source: DoRothEA, low-confidence levels D and E
Confidence scale: A (highest, curated) to E (lowest, predicted from motifs or co-expression)

Confidence E, negative mode of regulation (1):
- Mitf (melanogenesis associated transcription factor)

Confidence E, positive mode of regulation (662):
2310022A10Rik, 2700049A03Rik, 2900026A02Rik, 5031439G07Rik, Aarsd1, Aatk, Abca5, Abca8b, Abcg4, Ace, Ache, Ackr2, Actl9, Adam21, Adam33, Adamts6, Adamtsl2, Adap1, Adgrb3, Afap1l2, Agbl2, Ak5, Akr7a5, Aldh1a1, Aldh1a7,
Alg6, Alk, Angptl7, Ank2, Ankdd1a, Ankrd33, Aopep, Api5, Arfgef2, Arhgap15, Arhgap17, Arhgap25, Arhgap39, Arhgap6, Arhgdig, Arhgef25, Arhgef28, Art3, Arvcf, Aspa, Astn2, Atp1b2, Atp2a1, Atp6v0e2, Atp6v1g2,
B3galt5, B3gat1, B4galnt1, B4galnt4, BC061212, BC080695, Bcas1, Bcas3, Bche, Bhlhb9, Bhlhe22, Bmerb1, Bpifc, Brca2, Brinp1, Btbd8, Btn1a1, Btnl9, C130073F10Rik, C1qtnf2, C1qtnf7, C1s1, C1s2, C5ar2, C87414,
C87499, C87977, Cachd1, Cadm1, Cadm2, Cadm3, Cadm4, Camk2a, Capn6, Caskin1, Casp14, Casq2, Cavin1, Cavin3, Cbln4, Cdh15, Cdh19, Cdh2, Cdh6, Cdh7, Cdh9, Cela3a, Cela3b, Cenpc1, Cercam,
Cers1, Ces3a, Ces3b, Ces5a, Cfap57, Cfap90, Cfd, Chadl, Chl1, Chlsn, Chrm2, Chst9, Cldn1, Cldn19, Cmtm5, Cnot10, Cnp, Cnr2, Cntn1, Cntn2, Col16a1, Col20a1, Col28a1, Col4a6, Col9a1,
Coro2b, Crip2, Crmp1, Csdc2, Cspg4, Cspg5, Ctnna2, Ctnna3, Cuedc1, Cxcl9, Cxxc5, Cyfip2, Cyth4, D630003M21Rik, D7Ertd443e, D930020B18Rik, Dab1, Dach1, Dach2, Daglb, Dand5, Dcaf13, Dclk3, Dcx, Ddit3,
Defb15, Defb22, Defb34, Dgkb, Dhh, Dhtkd1, Dipk1c, Dlec1, Dlx1, Dlx5, Dlx6, Dnai2, Dnal1, Dnm1, Dnm1l, Doc2a, Dock4, Dok6, Dpp6, Drg2, Drp2, Dsg4, Ech1, Efemp2, Efs,
Ehmt2, Eif4g3, Elfn2, Emilin3, Emp3, Endou, Enpp6, Entpd2, Epb41l2, Epha5, Erbb3, Ermard, Ermardl2, Ermn, Esco2, Esr1, Etv1, Exoc3l4, Exosc10, Eya2, F2rl2, Fa2h, Faim2, Fam107a, Fam114a1,
Fam135b, Fam181b, Fam193a, Fbxo17, Fbxo42, Fcho1, Fez1, Fgd4, Fgf14, Flrt1, Foxo1, Foxs1, Frmd5, Fstl5, Fxyd1, Fxyd3, Fxyd6, Gal3st1, Gale, Galnt16, Galr1, Gap43, Gas2l3, Gas7, Gcgr,
Gdf1, Gfra1, Gfra2, Gfra3, Gip, Gjc2, Gli1, Glmp, Gng2, Gper1, Gpm6b, Gpr161, Gpr37l1, Grb14, Greb1l, Grid2, Grik2, Grik3, Grik5, Grsf1, H2az2, Hand2, Hcfc1r1, Hcls1, Hepacam,
Hk3, Hoxb2, Hsh2d, Hspa12a, Hspb3, Hydin, Ifna1, Ifna11, Ifna12, Ifna13, Ifna14, Ifna15, Ifna16, Ifna2, Ifna4, Ifna5, Ifna6, Ifna7, Ifna9, Ifnab, Igsf1, Igsf11, Il10rb, Il17rd, Il18,
Il34, Il5, Ilf3, Insc, Insl5, Islr2, Ist1, Isy1, Itgb4, Itgb8, Itih3, Jam2, Kank4, Kcna5, Kcnh2, Kcnh8, Kcnk12, Kcnk5, Kcnmb4, Kcnn3, Kctd1, Kctd4, Kdm4b, Kidins220, Kif13a,
Kif15, Kif17, Kif19a, Kif1a, Kif24, Kif5a, Kirrel3, Kit, Klhdc8a, Klhl28, Krtap15-1, L1cam, Large2, Lca5l, Lcat, Ldb2, Lgals1, Lgi1, Lgi4, Lmx1b, Lrat, Lrp3, Lrrc4c, Lrrk2, Lrrn4cl,
Lrrtm1, Lrrtm4, Lsm12, Lsmem2, Ltbp3, Ltbp4, Mab21l1, Mag, Mal, Mansc4, Map6, Mapk8ip1, Marveld1, Matn2, Matn4, Mb, Mboat7, Mcm3, Mdm4, Med24, Mef2c, Megf10, Meox2, Metrn, Mfap3l,
Mff, Mib1, Minpp1, Mmd2, Mmp17, Mpz, Mt3, Mtm1, Myh11, Myh14, Myot, Naalad2, Naaladl1, Nagpa, Nat14, Ncam1, Ncam2, Ncmap, Ncoa7, Nde1, Ndrg1, Ngfr, Ngly1, Nhlh2, Nim1k,
Nkain2, Nkain4, Nkd1, Nkx6-2, Nlgn1, Nlgn3, Nme1, Notch3, Npy, Nrn1, Nrxn1, Nrxn2, Nrxn3, Nsd1, Ntm, Ntng1, Nubpl, Nucb2, Nudt7, Odad1, Ogn, Olfml2a, Oog1, Oog2, Oog3,
Oog4, Or10am5, Or4d1, Or4l1, Or4l15, Or4p4, Or5m10, Or5m10b, Or6c2, Or8j3, Or8j3b, Or8j3c, Osbpl9, Otud3, Otx2, Palm, Pcbp2, Pcbp3, Pcbp4, Pcdh10, Pcdh8, Pcdhb13, Pcsk2, Pde11a, Pde1a,
Pde4c, Pdgfb, Pdgfrl, Pdia2, Pdzd4, Pdzrn3, Pex14, Pgcka1, Phactr4, Phf11a, Phf11b, Phf11c, Phf11d, Phf24, Phlda3, Phyh, Pi16, Pknox2, Plac9, Plcd4, Plekhb1, Plp1, Plxnb3, Pmepa1, Pmp2,
Pmp22, Polr2f, Pou3f1, Pou3f2, Ppm1l, Ppp2r2a, Ppp2r2b, Ppp6r3, Pramel1, Pramel11, Pramel12, Pramel13, Pramel14, Pramel15, Pramel16, Pramel17, Pramel39-ps, Pramel4, Pramel48, Pramel5, Pramel52-ps, Pramel55, Pramel6, Pramel7, Prdm1,
Prdm16, Prima1, Prkce, Prkx, Prpf31, Prph, Prrt1, Prrt2, Psd2, Psmd7, Psme4, Ptch2, Ptpn5, Ptpra, Ptprr, Ptprz1, Pum2, Pygl, Rab3il1, Rad17, Rapgef4, Rarb, Rarres2, Rasgef1c, Rdm1,
Reep1, Reep2, Reln, Rem1, Ret, Rflna, Rgs11, Rhebl1, Rhoj, Rhov, Rims1, Rlf, Rnd3, Rusc1, Rxrg, S100b, Sbspon, Scamp2, Scg3, Scn11a, Scn4b, Scn7a, Scn9a, Selenoi, Selenow,
Sema3b, Sema5b, Sema6d, Senp1, Sephs2, Serpinb3a, Serpinb3b, Serpinb3c, Serpinb3d, Sf3a3, Sfrp5, Sgce, Sgcg, Sgf29, Sgsm1, Sgtb, Sh3bgr, Sh3tc2, Shc4, Shisa4, Shprh, Siae, Ska3, Slc11a2, Slc16a4,
Slc22a17, Slc25a15, Slc25a45, Slc25a5, Slc35f1, Slc39a8, Slc5a7, Slit3, Slitrk2, Slitrk5, Slitrk6, Smim5, Smyd4, Snca, Snrpc, Sorbs2, Sorcs1, Sorcs2, Sorcs3, Sox2, Sox8, Sparc, Spata13, Speg, Spmip5,
Spp1, Sptlc3, Srcin1, Ssc5d, Sstr1, St6galnac2, St6galnac5, Steap1, Stk32a, Sult3a1, Sult3a2, Sult5a1, Synpo2l, Syt11, Syt14, Tac1, Tacc1, Tagln3, Tango6, Tbc1d1, Tbc1d31, Tceal7, Tcf12, Tcp11l1, Tenm2,
Tenm3, Tet2, Tfap2a, Tgfb1i1, Tgfb2, Thbs4, Tjp2, Tle3, Tll2, Tmc2, Tmcc2, Tmeff2, Tmem100, Tmem132b, Tmem200c, Tmem255a, Tmem43, Tmem71, Tmod2, Tnfrsf12a, Tnfsf12, Tnnc1, Toe1, Topors, Tox,
Tppp3, Trim75, Trmt44, Trpv3, Tspan11, Tspo, Ttyh1, Ttyh2, Tubb2b, Tubb4a, Uba2, Ubap2, Ube2d1, Ubr4, Unc45b, Usp31, Vars2, Vegfd, Vps4a, Vwa1, Wfikkn2, Wnt6, Wscd2, Xkr4, Xrn1,
Zar1l, Zc3h7a, Zfand4, Zfp12, Zfp263, Zfp36l1, Zfp39, Zfp428, Zfp536, Zfp541, Zfp78, Zscan22
